UFD1-NPL4 complex
Gallus gallus, Gene Ontology annotations

A dimeric protein complex that contains the co-factors for the ATPase VCP/p97 (Cdc48p in budding yeast). In mammals, this complex consists of UFD1L (UFD1) and NPLOC4 (NPL4). In budding yeast, the complex is a dimer of Ufd1p and Npl4p.

Identifier: GO:0036501
Synonyms: Npl4p-Ufd1p complex; Ufd1-Npl4 binary complex; Ufd1-Npl4 cofactor complex; Ufd1/Npl4 complex; UFD1L-NPLOC4 complex
Parent terms: is a protein-containing complex; part of cytoplasm
Aspect: cellular component
Evidence codes: IEA electronic annotation

Genes annotated directly (1):
- UFD1 (ubiquitin recognition factor in ER associated degradation 1): part of, IEA
